Organism: Homo sapiens
Source: Harmonizome dataset CTD Gene-Disease Associations
Set type: disease
Association: gene-disease associations by manual literature curation
Measurement: association by literature curation

Genes (233):
CYP3A4, SLC22A2, PRL, CYP2D6, DRD2, ABCB1, FOS, KCNH2, CYP2C19, CASP3, CYP3A5, TNF, BDNF, CAT, CYP2C9, DRD1, CYP1A2, HTR2C, EGR1, CRH, BAX, GABRA1, IL6, HRH1, BCL2,
INHBE, MAPK1, MAPK3, GAD1, DRD3, JUN, NPY, CDK5, NR1I2, DEPP1, TAGLN, IL1B, RELA, NUPR1, GSK3B, NOS2, HMGCS1, GSTP1, HTR1A, HTR2A, GABRG2, GDPD3, ABCG2, TH, COMT,
SOD1, OPRM1, CTNNB1, SERPINA3, NGF, CYP2E1, IFNG, GABRB3, NR3C1, PENK, VEGFA, CCND1, CREB1, FABP1, POMC, CXCL8, FAS, FOSB, CYP2C8, AVP, NR0B2, NFKB1, WIPI1, CDKN1A, PDYN,
INS, RELN, SLC6A4, NTRK2, FNDC4, NGFR, ARC, AGT, CCL2, GAD2, S100A9, ABCC2, HMOX1, SREBF1, GRIA2, GNAI2, AKT1, TAC1, SLC22A5, HOMER1, IL1A, IL2, ASNS, GH1, GABRA4,
CYP1A1, TRH, CYP2B6, LSS, MAOA, SLC22A1, GRIN2A, BCL2L1, CNR1, SLC2A3, IL10, HTR1B, ABCC3, UGT1A1, IL4, GAL, GABRA2, CES2, CAMK4, ADRA2A, DUSP1, PPP1R1B, GDNF, DRD4, GRIK2,
SIGMAR1, CXCL10, CX3CL1, TP53, SCD, TSPO, OPRK1, PDE4B, NEFH, AP1S1, SREBF2, ABCB11, MAPK14, JUNB, NRP1, SERPINI1, EGR3, GSTM1, PLXNB1, RORA, ABCC1, PPP3CA, MAPK8, RAPGEF4, SELL,
ADIPOQ, SOD2, EGR2, ADCY8, ALB, PARP1, LEP, HPN, CALM2, GABRB2, GRIA1, MAP2, PLCB1, CASP7, IGF1, SLC22A7, GRIN1, GLUL, MAOB, GOT2, CAMK2A, S100B, NR1I3, SLC6A3, FSHB,
SLC17A6, ACHE, SULT1A1, NCAN, APP, GRIA3, MMP13, FASLG, BCHE, STAT3, UGT2B17, CASP8, SC5D, GABRD, EFNA2, GRIN2B, UGT1A6, ALDH1A1, PRLR, GNAS, NR4A2, TGFB1, MPO, CDK4, NAT2,
TNFSF10, PER1, HSP90AA1, PNPLA3, EFNB1, LMO7, POR, SYPL1, LHB, DDIT3, GFAP, TKT, CAMKK2, NDUFV2, REN, ICAM1, NR4A1, PCSK1N, TNFSF11, S100A8, GCLM, CCK, OSBPL8, VCAM1, GPX2,
LDLR, HIGD1A, CCNL1, FOSL2, SUMF1, ATF3, NR1D1, TRHR

Gene set: Disorders of Excessive Somnolence
Link: http://ctdbase.org/detail.go?type=disease&acc=MESH:D006970
